Organism: Mus musculus
Source: MSigDB 2026.2.Mm, GO biological process

Members (167):
Fpr3, Cx3cr1, Plcb2, Il2, P2ry2, Rgs2, Htr1b, Stim1, Oxtr, Dgka, Adra1d, Adgrg1, Adora2a, Drd4, Ptger1, Lpar1, Itpr3, Dgkq, Dgke, Dgkb, Lhcgr, Gpr27, Ntsr2, Mrgprx1, P2ry12,
Grm5, Plcb3, Plek, Chrm3, P2ry1, Oprd1, Nmur2, Cckbr, Orai1, Gpr143, Calca, Myh9, Mas1, Grp, Plce1, Pth1r, Itpr2, Plcb1, C5ar2, Inpp5a, Dgkd, Nmu, Fpr-rs3, Tacr2, Dgki,
Dgkz, Fpr-rs4, Ptger3, Gpr33, Sele, Fpr-rs7, Nps, Gpr142, Grm1, Hrh1, Htr2b, Gpr4, Vmn2r81, Abl2, Adra2a, Anxa7, Plch2, Htr2c, Dgkk, Grpr, Gpr157, Gpr55, Mrgprd, Ccr3, Adgrg2,
Pik3cg, Tgm2, S1pr1, Cxcr2, Mrgprb2, Oxgr1, Avpr1b, Chga, Trpc1, Fpr-rs6, Drd2, Hcrtr1, Mc1r, Tacr3, Gpr139, Prkd2, Mchr1, Htr2a, Rasgrp4, Gna11, Kiss1r, Prkcb, Fpr1, Nmur1, Npsr1,
Bicd1, Nrxn1, Casr, Opn4, Gng13, Gna15, Oprm1, Tacr1, Cmklr1, Rxfp3, Ffar2, Drd1, Tac2, Gpr83, Taar1, Gm28040, Gna14, Pkd2, Edn1, Dgkh, Ednrb, Ano1, Ffar1, Trhr2, Agtr1a,
Gnaq, Tac1, C3ar1, Agtr1b, Prkd1, Gpr68, Esr1, Ptafr, Cck, Actn2, Vegfa, Oprk1, Prkcg, Dgkg, Mrgprb1, Itpr1, Crhr1, Fpr2, Ednra, Fshr, Gnb1, Adra1a, F2, Crhr2, Hcrt,
Wnt5a, Plcb4, Ffar4, Edn2, Plcd1, Galr2, Trhr, Nherf1, Adra1b, Npr3, Grid1, F2r, Oprl1, Hcrtr2, C5ar1, Ghsr, Prkd3

Gene list: GOBP_PHOSPHOLIPASE_C_ACTIVATING_G_PROTEIN_COUPLED_RECEPTOR_SIGNALING_PATHWAY
phospholipase C-activating G protein-coupled receptor signaling pathway
Exact source: GO:0007200
